# Metabolic Disturbance

Organism: Homo sapiens
Source: Harmonizome dataset DisGeNET Gene-Disease Associations
Set type: disease
Association: gene-disease associations curated from genetic association studies
Measurement: genetic association by data aggregation from genome-wide association and other genetic association studies

Genes (27):
- ADIPOQ (adiponectin, C1Q and collagen domain containing)
- ADIPOR1 (adiponectin receptor 1)
- BACE1 (beta-secretase 1)
- DNM1L (dynamin 1L)
- DUSP26 (dual specificity phosphatase 26)
- ETHE1 (ETHE1 persulfide dioxygenase)
- FERMT2 (FERM domain containing kindlin 2)
- FGF21 (fibroblast growth factor 21)
- GNB3 (G protein subunit beta 3)
- HTR2C (5-hydroxytryptamine receptor 2C)
- LCN2 (lipocalin 2)
- LEP (leptin)
- LTA4H (leukotriene A4 hydrolase)
- MAP3K7 (mitogen-activated protein kinase kinase kinase 7)
- MC4R (melanocortin 4 receptor)
- MT2A (metallothionein 2A)
- MTNR1B (melatonin receptor 1B)
- MYC (MYC proto-oncogene, bHLH transcription factor)
- PPARG (peroxisome proliferator activated receptor gamma)
- SIRT1 (sirtuin 1)
- SIRT2 (sirtuin 2)
- SUCNR1 (succinate receptor 1)
- TCF7L2 (transcription factor 7 like 2)
- TIAM1 (TIAM Rac1 associated GEF 1)
- TMPRSS6 (transmembrane serine protease 6)
- TNFRSF11B (TNF receptor superfamily member 11b)
- UCP1 (uncoupling protein 1)

Link: https://www.disgenet.org/browser/0/1/0/C0746556
